Organism: Homo sapiens
Source: ChEA3 tissue library, prostate
Content: genes co-expressed with the factor in samples of this tissue

Co-expressed genes (300):
SCRN1, PALM2AKAP2, CHST15, DPY19L1, SOS2, MBTPS1, CTSA, CABYR, RAB34, NXN, CRIM1, RAB31, OSBPL3, AFAP1, NAB2, PPP4R1, CYP2S1, TEAD1, DBNDD2, HEATR5A, PSMD5, PYGL, PHF19, HNRNPUL1, ANKRD33B,
BMI1, CERK, SMARCD1, KIRREL1, SNX6, USP44, MYOF, KLHL5, AHNAK2, ERLIN1, EXT1, AJUBA, EHD4, DMKN, EDIL3, IQGAP1, CORO1C, EIF3C, ELF4, PTPN1, SSH1, FGD6, UBASH3B, AMOTL2, TNFRSF1A,
OSMR, KITLG, GRN, SLC46A3, CHUK, ACSL4, SHC1, EXOC2, CAPN2, PLCB3, MAP4K5, SWAP70, SGCE, KCNJ5-AS1, PAK6, CDR2, UGCG, SLC6A6, GLS, CDC25B, NR3C1, EHD2, FRMD5, LPAR1, EPDR1,
LMO3, STK24, SDC4, MTCL1, METTL4, ADCY7, PTGES, RBMS2, SBK3, RGS19, CLPTM1, MSH2, PPP1R18, SFTA3, ANXA2, HTATIP2, RPL36AP15, CNTNAP1, CFL2, ARHGAP23, CCDC82, ADAMTS15, COTL1, AXL, PLAAT1,
PROCR, PAM, ARHGAP5, ITPR3, PARD3, DPP9, YY1, HOXA1, TRNP1, IKBIP, ITGA3, SEPTIN10, DLX4, MBIP, PATL1, TOR4A, MYL12A, CAVIN1, NFE2, NAGS, CSNK2A2, SHISAL1, TMX1, PIP4K2A, KCNQ3,
NQO1, PLCD3, VCPKMT, GRAMD1B, CACNG6, RBBP8, CELF2, BMAL1, ATXN1L, CDKN2A, TPD52L2, CHMP1B, SUSD1, LAPTM4B, MB21D2, PI4K2A, AKR1B1, DMAC2, VEZF1, AGFG1, FJX1, TPBG, KLHDC2, GCLC, SEMA4B,
MTRR, FTL, DESI2, CD99L2, FZD2, TUBB6, MFF, MAN2A1, CDH24, SLFN12, ETV5, PDE4A, SLC25A21, KLRF1, BFAR, FXYD5, NTN4, FBXO34, WAPL, CAV1, BID, RP3-407E4.4, LY6K, FSCN1, CHST11,
TRIP6, ANKS6, CERCAM, VAT1, PITPNM2, PVR, TCF3, TTC7A, SMOX, WWC2, NNMT, COCH, LPCAT1, KRT7, RANGRF, USP32, TRAM2, TMLHE, RRP1B, BCAT1, CCDC88A, DDB1, AREL1, TXNRD1, NOC3L,
POGLUT3, ARL14EPL, CDH3, PDE8A, CHST3, PRTFDC1, ZNF629, ZNF280A, BNC1, SH3KBP1, APP, AGPAT2, HORMAD2, VOPP1, AKR1E2, RIN1, ALDH3B1, CDCA4, RP11-686D22.3, EIF6, SYT12, AKAP10, MCU, NPC2, RNF216,
LTA4H, IL27RA, RNMT, NKX2-4, MELTF, PROSER2, DONSON, CLIP4, FBXO17, CH17-296N19.1, VAPA, PGAP4, MBOAT1, CPVL, SRI, ARSJ, MAPKAPK2, LRFN4, TMEM215, SLC25A43, GPAT3, PPP4R3A, EXT2, TRAPPC10, ENTPD7,
SLC15A4, FMNL2, RAPGEF1, CNN2, ITCH, GLG1, AIFM2, RP11-535M15.2, CMTM3, S1PR5, CTSL, ITGB1, BTG4, ABTB3, CT83, EID3, INF2, CD109, ATXN7L3, MAP3K7, MOB1A, MEAK7, TFCP2, DOCK11, IST1,
COMMD3, RAE1, AP4E1, YWHAEP7, IGFBPL1, KLF13, WFDC10B, SLC16A5, JOSD1, TIAM1, TMEM216, ERF, MYO3A, PROS1, AP3B1, SEC14L1, STK17A, NUMB, MISP, C1GALT1, SLC36A4, NIN, RUSC2, C11orf86, NECTIN1

Transcription factor: HMG20A (high mobility group 20A)
